Pathway: TGF-Core
Species: Homo sapiens
Database: Signalink, ConsensusPathDB

Genes (42):
GDF5 ACVRL1 CREB1 BMP6 TGFB3 BMP7 ACVR1 TGFB2 ACVR2B TGFB1 ACTR2 SMAD5 BMP15 SMAD1 ACVR1C GDF11 BMPR1B AKT1 ACVR1B GDF1 BMP2 INHBA MAPK1 BMPR1A GSK3B
AXIN1 AMHR2 GDF6 BMP4 MAPK3 MYC SMAD7 SMAD2 BMPR2 NODAL SMAD3 SMAD4 AMH BMP8B TGFBR1 TGFBR2 MAPK14
